Organism: Caenorhabditis elegans
Source: WormEnrichr library Coexpression Predicted GO Molecular Function 2018
Set type: genes predicted for the term from their co-expression with genes already linked to it

Genes (200):
ubc-15, tars-1, fkb-6, rtel-1, hsp-4, mrp-4, dog-1, cpb-1, gtbp-1, dna-2, vha-7, wrn-1, hex-3, eel-1, sinh-1, clh-6, emb-4, cul-3, pms-2, eif-3.C, sep-1, hsp-90, F22G12.4, Y38E10A.22, npp-14,
npp-7, znfx-1, ubr-1, cmtr-1, pole-1, dhc-1, tcc-1, mdt-17, rpn-1, prg-1, Y57A10A.31, nte-1, iars-2, ears-1, pph-5, ufd-3, gop-1, cyk-3, mrp-7, imb-3, ife-3, cua-1, zfr-1, cyld-1, vars-1,
toe-1, pold-1, csr-1, qns-1, apc-1, puf-8, rpn-2, kdin-1, uso-1, phka-1, K04C2.2, hpo-11, clh-5, R06F6.8, msh-5, xpf-1, xpd-1, cept-2, pmr-1, tbc-9, rskn-1, prde-1, polq-1, T04A8.7, cye-1,
ima-2, ego-1, gpa-16, Y119D3B.14, vps-15, cars-1, him-1, nhl-2, rga-4, pezo-1, trr-1, smg-1, tbcd-1, par-4, prmt-5, gld-4, W06E11.1, rde-1, ama-1, gmps-1, smgl-2, let-716, tcer-1, dhhc-8, xpc-1,
fbf-2, erfa-3, aars-2, ikke-1, larp-1, zyg-8, rme-2, lars-1, vbh-1, pifk-1A, tat-3, iars-1, haf-2, scc-3, Y48C3A.20, par-3, klp-19, met-2, nsun-2, tim-1, sart-3, cls-2, egl-45, npp-9, pitr-1,
atl-1, ppw-1, cgh-1, ssl-1, rga-3, Y54E10A.11, vps-16, Y54E2A.4, vps-54, msh-6, sel-5, ythc-2, alkb-8, gld-1, nprt-1, psme-4, phkb-1, tag-77, dyci-1, ocrl-1, sdha-2, wars-1, glp-1, tsn-1, wago-1,
mut-7, rpc-1, depd-5, taf-6.2, pod-1, hsp-6, hsp-1, drp-1, chs-1, rrf-3, phkg-1, let-363, lin-41, obr-4, nmy-2, nfx-1, ptc-1, disl-2, clk-2, ubr-4, skih-2, marc-6, npp-10, usp-5, wee-1.3,
K12D12.5, uba-2, nuo-5, cdc-48.2, gla-3, zyg-9, hpo-29, T05H10.1, cdc-48.1, cra-1, apc-17, aco-2, uba-1, parg-1, parp-1, ced-3, lex-1, ppfr-4, luc-7L3, tat-5, vps-35, eif-3.B, gcn-2, mre-11, xpo-3

Gene list: adenyl ribonucleotide binding (GO:0032559)
